Organism: Aspergillus nidulans FGSC A4
Source: Gene Ontology annotations
Aspect: biological process
Evidence codes: IBA biological aspect of ancestor

Genes annotated directly (1):
- ANIA_01115 (putative nucleoside hydrolase): involved in, IBA

Further genes annotated to more specific terms (4):
ANIA_00662, ANIA_02494, ANIA_04591, ANIA_06490

GO term: purine nucleoside catabolic process
The chemical reactions and pathways resulting in the breakdown of purine nucleoside, one of a family of organic molecules consisting of a purine base covalently bonded to a sugar ribose (a ribonucleoside) or deoxyribose (a deoxyribonucleoside).
Identifier: GO:0006152
Synonyms: purine nucleoside breakdown; purine nucleoside catabolism; purine nucleoside degradation
Parent terms: is a nucleoside catabolic process; is a purine nucleoside metabolic process; is a purine-containing compound catabolic process
Child terms with annotated genes: purine deoxyribonucleoside catabolic process (1); purine ribonucleoside catabolic process (4)
